fumarylacetoacetase activity
Gallus gallus, Gene Ontology annotations

Catalysis of the reaction: 4-fumarylacetoacetate + H2O = acetoacetate + fumarate + H+.

Identifier: GO:0004334
Parent terms: is a hydrolase activity, acting on carbon-carbon bonds, in ketonic substances
Aspect: molecular function
Evidence codes: IBA biological aspect of ancestor; IEA electronic annotation

Genes annotated directly (1):
- FAH (fumarylacetoacetate hydrolase): enables, IEA; IBA
